histone H1K26me1 reader activity
Macaca mulatta, Gene Ontology annotations

A histone reader that recognizes a histone H1 monomethylated at lysine 26.

Identifier: GO:0160267
Parent terms: is a histone H1 reader activity
Aspect: molecular function
Evidence codes: IEA electronic annotation

Genes annotated directly: enables, IEA (5):
A0A5F8AB41 CBX1 CBX3 CBX5 LOC695847
